Gene set: USP10
Species: Homo sapiens
Database: Enrichr library BioPlex 2017
Set type: proteins that physically interact with the named protein or belong to its complex
Resource: http://bioplex.hms.harvard.edu/

Genes (12):
- AARSD1 (alanyl-tRNA synthetase domain containing 1)
- ANKRD28 (ankyrin repeat domain 28)
- ANKRD44 (ankyrin repeat domain 44)
- ANKRD52 (ankyrin repeat domain 52)
- G3BP1 (G3BP stress granule assembly factor 1)
- G3BP2 (G3BP stress granule assembly factor 2)
- GFAP (glial fibrillary acidic protein)
- KLHDC3 (kelch domain containing 3)
- PPP4R2 (protein phosphatase 4 regulatory subunit 2)
- PPP4R3A (protein phosphatase 4 regulatory subunit 3A)
- PPP6R1 (protein phosphatase 6 regulatory subunit 1)
- PPP6R2 (protein phosphatase 6 regulatory subunit 2)
